# PMC4384327-12859 2014 432 MOESM6 ESM.pdf-50-MET MET

Organism: Homo sapiens
Source: Enrichr library Rummagene kinases
Set type: gene sets mined from supplementary tables of open-access papers
Resource: https://rummagene.com/

Genes (57):
BEX3, MSN, MST1R, NCKIPSD, NDUFS1, NEDD4, NFATC3, NFE2L2, NMT1, NMT2, NPHS1, NR5A1, NRAS, NTRK1, NTRK2, OBI1, OCLN, OSTF1, PARG, PAWR, PDAP1, PDE10A, PDE5A, PDE6A, PDGFRA,
PDGFRB, PICALM, PIK3CB, PIK3CD, PIK3R1, PIP5K1A, PKN2, PLA2G6, PLAC8, PLCG1, PLK3, POP1, PPP1R11, PPP1R12A, PRDX2, PRKCD, PRKCQ, PRKCZ, PRKN, PRKRIP1, PTEN, PTK2, PTPN11, PTPRE, PTPRG,
PTPRK, PXN, RASA1, RET, RIMS1, RNF34, STK26

Study: PMC4384327
